Cell type: Memory T cell, Intestine, Metastatic colorectal cancer
Species: Homo sapiens
Database: CellMarker 2.0
Cell Ontology: CL:0000813
Papers: Metastasis immune-based scores predict patient survival. Oncoimmunology 2020 (PMID 32923167)
Tissue: Intestine
Condition: Metastatic colorectal cancer

Marker genes (1):
- CD45RO: experiment (PMID 32923167)
